GO term: protein export from nucleus
Species: Xenopus laevis
Database: Gene Ontology annotations
Description: The directed movement of a protein from the nucleus into the cytoplasm.
Identifier: GO:0006611
Synonyms: protein export from cell nucleus; protein export out of nucleus; protein transport from nucleus to cytoplasm; protein-nucleus export
Parent terms: is a intracellular protein transport; is a nuclear export
Aspect: biological process
Evidence codes: IEA electronic annotation; ISS sequence or structural similarity

Genes annotated directly (5):
- xpo6.S (exportin 6 S homeolog): acts upstream of or within, IEA; ISS
- xpo5.S (exportin 5 S homeolog): acts upstream of or within, IEA
- xpo6.L (exportin 6 L homeolog): acts upstream of or within, IEA; ISS
- xpo1.L (exportin 1 L homeolog): acts upstream of or within, IEA
- xpo1.S (exportin 1 S homeolog): acts upstream of or within, IEA

Shown not to apply (1):
- tpr.S (translocated promoter region, nuclear basket protein S homeolog): acts upstream of or within, ISS
